Organism: Arabidopsis thaliana
Source: miEAA, miRBase Seed family mature

microRNAs (1):
- ath-miR773b-5p

microRNA set: GCAAUAA
